Organism: Aspergillus nidulans FGSC A4
Source: Gene Ontology annotations
Aspect: biological process
Evidence codes: IBA biological aspect of ancestor; IEA electronic annotation; IMP mutant phenotype

Genes annotated directly (8):
- AN10449: involved in, IEA
- ANIA_01060 (protein kdmA): involved in, IMP PMID:25712266
- ANIA_05025 (flavin monoamine oxidase family protein): involved in, IBA
- ANIA_09399 (protein cclA): involved in, IEA | acts upstream of or within, IMP PMID:19448638
- aof2 (putative lysine-specific histone demethylase Aof2): involved in, IBA
- hdaA (histone deacetylase HDA1): involved in, IBA; IEA
- hosA (histone deacetylase HOS2): involved in, IBA; IEA
- spt16 (chromatin-remodeling protein SPT16): involved in, IEA

Further genes annotated to more specific terms (49):
- asf1 (protein asf1)
- AN1226
- ANIA_01504 (acetyltransferase SAS4-like domain-containing protein)
- ANIA_00253 (DNA topoisomerase 1)
- ANIA_02278 (putative RSC complex subunit (Sth1))
- ANIA_04239 (chromatin structure-remodeling complex subunit RSC7)
- spt4 (transcription elongation factor SPT4)
- ANIA_01635 (putative mRNA splicing protein (Prp39))
- ANIA_02973 (DEAD/DEAH box helicase)
- ANIA_03668 (putative PHD finger domain protein)
- ANIA_10043 (putative nucleosome remodeling complex ATPase subunit (Snf2h))
- yaf9 (YEATS domain-containing protein YAF9)
- ANIA_00808 (Set1-mediated histone H3-K4 methylation subunit Swd1)
- swr1 (protein swr1)
- dot1 (histone methyltransferase DOT1)
- pob3
- adaB (chromatin-binding transcription regulator ADA2)
- esa1
- ANIA_10191 (chromatin segregase YTA7)
- AN11873
- ANIA_01219 (putative nuclear localization protein)
- htz1 (histone H2AZ)
- ANIA_06638 (protein dmtA)
- ANIA_05640 (protein nmy1)
- ANIA_00226 (putative ubiquitin conjugating enzyme (UbcC))
- ANIA_05456 (uncharacterized protein)
- ANIA_10089 (uncharacterized protein)
- ANIA_09116 (nicotinate phosphoribosyltransferase)
- ANIA_07303 (DDT domain protein)
- htaA
- ANIA_05871 (25S rRNA (adenine645-N1)-methyltransferase)
- ANIA_05992 (mini-chromosome maintenance complex protein 7)
- ANIA_00348 (putative Chromo domain protein Chp1p)
- ANIA_05643 (putative SNF2 family helicase/ATPase)
- skpA (SCF ubiquitin ligase subunit skpA)
- ANIA_01024 (putative SNF2 family helicase/ATPase PasG)
- clrD (protein clrD)
- ANIA_03451 (condensin subunit YCS4)
- ANIA_04229 (uncharacterized protein)
- rpdA (histone deacetylase RPD3)
- ANIA_06828 (putative GATA transcription factor (Ams2))
- gcnE (histone acetyltransferase GCN5)
- AN7461
- ANIA_04862 (GTPase-activating protein RNA1)
- ANIA_03926 (WD40 repeat domain-containing protein)
- hat1 (histone acetyltransferase catalytic subunit HAT1)
- ANIA_10497 (MCM DNA helicase complex subunit MCM3)
- ANIA_07246 (uncharacterized protein)
- ANIA_01905 (protein hepA)

GO term: epigenetic regulation of gene expression
A process that modulates the frequency, rate or extent of gene expression through chromatin remodeling either by modifying higher order chromatin fiber structure, nucleosomal histones, or cytosine methylation of DNA. Once established, this regulation may be maintained over many cell divisions. It can also be heritable in the absence of the instigating signal.
Identifier: GO:0040029
Synonyms: regulation of gene expression, epigenetic
Parent terms: is a chromatin remodeling; is a regulation of gene expression
Child terms with annotated genes: negative regulation of gene expression, epigenetic (48); positive regulation of gene expression, epigenetic (5)
